Transcription factor: SPEN (spen family transcriptional repressor)
Species: Homo sapiens
Database: ChEA3, ARCHS4 co-expression library
Content: the 300 genes whose expression follows the factor's most closely across public RNA-seq samples

Co-expressed genes (300):
SRCAP, KMT2D, IRS4, SRRM2, HUWE1, PRPF8, TRRAP, HCFC1, PRRC2A, UBR4, PRRC2B, BCOR, POLE, EP300, POM121, MDC1, SMC1A, WNK1, NSD1, SETD1A, SMG1, KMT2B, ILF3, BRD2, ARID1A,
NUP153, CREBBP, CNOT1, TICRR, HNRNPUL1, KMT2A, SFPQ, KDM5C, KLHL15, LARP1, HNRNPU, CDK12, ACIN1, SF1, SETD5, PRRC2C, DDX11, SUPT6H, PRKDC, SEC16A, SP1, POM121C, TCF20, HECTD4, RBM33,
LENG8, MED13L, BAZ2A, AMOT, ATXN2L, DOT1L, GCN1, GTF3C1, KMT2C, DDX17, PRR12, GATAD2B, NSD2, INCENP, UBAP2L, SNRNP200, YLPM1, NUFIP2, SF3B3, NUP210, ANKRD11, NR2C2, PCNT, MYBBP1A, TNPO2,
ANKRD52, CSNK1E, POLR1A, MED12, NUP214, SKI, RNF40, HOXB9, MTOR, SF3A1, ZNF609, POLR2A, RNF169, CHD8, HNRNPL, SYMPK, CPSF7, CHD4, CHERP, CIC, MDN1, SLC7A1, GTPBP1, MAZ, MACF1,
FOXC1, FUS, HERC2, KAT6A, PKD1P1, BPTF, URB1, NUP205, SUGP2, ZNF703, SMCR8, DIDO1, ANKRD17, KDM2A, KDM3B, HOXD10, ASXL1, RAI1, CHD3, USP24, RRP1B, HOXD13, CAD, POGZ, UPF1,
NCOR2, NCR3LG1, DDX39B, EEF2, FBRS, VPS13D, TLE3, SNRNP70, SETD1B, SMG7, EIF4G1, BAZ1B, SMARCC1, RPTOR, MLLT6, PBX2, TPR, MTA1, SCAF4, RERE, MYO9B, CABIN1, EP400, FOXK1, SMARCC2,
CNOT3, PLAGL2, ESPL1, BLTP2, SSRP1, PIP5K1A, DYNC1H1, PCNX3, RBM15, EIF3A, CAPN15, RAVER1, GATAD2A, KPNB1, CIZ1, DNM2, SNAPC4, UBR5, ATN1, UBTF, PRR14L, TASOR2, U2AF2, NUTM2A, HIRA,
PPRC1, NEURL4, TRIP12, TAF15, WASH5P, DAZAP1, SRRT, PI4KA, SBF1, ZNF142, FBRSL1, ZNF598, RPRD2, ASXL2, GSE1, TAF1, TAOK2, NOP14, TET3, SON, EIF4G3, USP7, ZNF768, UBA1, RCC2,
CRAMP1, NUP188, TNRC18, WDR26, NFAT5, SCAF8, ICE1, MICAL3, ZNF512B, CKAP5, SERF2, CDC25A, SETD2, NIPBL, PHRF1, GOLGA2P7, SREBF2, SRSF4, ZC3H11A, NCOA6, ZMIZ2, DICER1, MT-ND5, TCOF1, MAML1,
REXO1, SAMD4B, PARP1, MTCL2, PATL1, GIGYF1, ARL17A, ARHGAP35, NCAPD3, WAC, SMG1P1, SFSWAP, GBF1, BCORL1, NOP9, ASH1L, SMG5, SMARCA4, LMNB1, TRAPPC10, FANCA, CLASRP, DDI2, ZBTB40, COXFA4,
DHX9, BIRC6, ZNF646, MPRIP, MED13, GLYR1, ZNF711, PRDM2, SF3A2, GTF3C4, HNRNPA3, BAG6, ANKHD1, PPP6R1, STRN4, DDX42, NUMA1, ADAR, ARHGEF2, ATXN1L, ZC3H7B, KHSRP, GGA3, ZZEF1, SAFB,
ZMIZ1, TMEM131, HEATR1, BOD1L1, INTS1, DAD1, SYNGAP1, TRIO, LMNB2, CHD2, PURB, DHX37, AFF4, KHDC4, MECP2, NMTRS-TGA3-1, IGHD1-1, IGHD1-14, IGHD1-20, IGHD1-26, IGHD1-7, IGHD1OR15-1A, IGHD1OR15-1B, IGHD2-21, IGHD4-11
